Organism: Rattus norvegicus
Source: Rat Genome Database disease ontology annotations
Evidence codes: ISO sequence orthology

Genes annotated directly (1):
- Sptssa (serine palmitoyltransferase, small subunit A): ISO from ClinVar; ISO from OMIM

Disease: hereditary spastic paraplegia 90B
A hereditary spastic paraplegia characterized by motor impairment and progressive lower limb spasticity that has material basis in homozygous mutation in the SPTSSA gene on chromosome 14q13.1.
Identifier: DOID:0070460
Synonyms: spastic paraplegia 90B, autosomal recessive; SPG90B
Parent terms: is a autosomal dominant disease; is a autosomal recessive disease; is a hereditary spastic paraplegia
